# triglyceride catabolic process (GO:0019433)

Organism: Rattus norvegicus
Source: miEAA, GO Annotations indirect mature

microRNAs (1):
rno-miR-30a-5p
